# beta-catenin-ICAT complex

Organism: Gallus gallus
Source: Gene Ontology annotations
Aspect: cellular component
Evidence codes: IEA electronic annotation

Transcription factor complex that inhibits binding of Tcf to beta-catenin while preserving interaction of catenin with cadherin thus inhibiting transcription mediated by beta-catenin-Tcf complex.

Genes annotated directly (1):
- CTNNB1 (catenin beta 1): part of, IEA

Identifier: GO:1990711
Synonyms: CTNNB1-CTNNBIP1 complex
Parent terms: is a RNA polymerase II transcription repressor complex
